Gene set: Autosomal Recessive Familial Dystonia
Species: Homo sapiens
Database: Harmonizome dataset DisGeNET Gene-Disease Associations
Link: https://www.disgenet.org/browser/0/1/0/C0752201
Set type: disease
Association: gene-disease associations curated from genetic association studies
Measurement: genetic association by data aggregation from genome-wide association and other genetic association studies

Genes (7):
- GLRA1 (glycine receptor alpha 1)
- TOR1A (torsin family 1 member A)
- KMT2B (lysine methyltransferase 2B)
- GNAL (G protein subunit alpha L)
- THAP1 (THAP domain containing 1)
- ALDH5A1 (aldehyde dehydrogenase 5 family member A1)
- PRKRA (protein activator of interferon induced protein kinase EIF2AK2)
